Gene list: organelle fission
Species: Homo sapiens
Database: Harmonizome dataset GO Biological Process Annotations 2015
Description: The creation of two or more organelles by division of one organelle. (Gene Ontology, GO_0048285)
Link: http://amigo.geneontology.org/amigo/term/GO:0048285
Set type: biological process

Genes (316):
ABL1, ACOT8, ACTR8, AKAP8, ANAPC1, ANAPC10, ANAPC11, ANAPC13, ANAPC15, ANAPC16, ANAPC2, ANAPC4, ANAPC5, ANAPC7, ANKLE2, ANLN, ARHGEF2, ARL8A, ARPP19, ASPM, ASZ1, ATG3, AURKA, BAX, BIRC6,
BNIP3, BOD1, BOD1L2, BOLL, BORA, BRCA2, BRDT, BRSK2, BUB1, BUB1B, CATSPERZ, CCAR2, CCNA1, CCNA2, CCNB2, CCNF, CCNG1, CCNG2, CCNK, CD2AP, CDC16, CDC20, CDC23, CDC25A, CDC25B,
CDC25C, CDC26, CDC6, CDCA2, CDCA3, CDCA5, CDK1, CDK11A, CDK11B, CDK2, CDK3, CENPC, CENPF, CENPN, CENPT, CENPV, CENPW, CEP164, CEP63, CETN1, CETN2, CETN3, CHFR, CHTF18, CIT,
CKAP5, CKS2, CLASP2, CLIP1, CLTC, CLTCL1, COX10, CSNK1A1, CYP26B1, DAZL, DCLRE1A, DCTN1, DCTN2, DCTN3, DDX4, DIS3L2, DMC1, DMRTC2, DNM1L, DPEP3, DSN1, DUSP13B, DYNC1LI1, DYNLT1, DYNLT3,
E4F1, EML4, ENSA, ERBB4, ERCC6L, EREG, FANCA, FBXL7, FBXW5, FIGN, FIS1, FKBP6, FSD1, FZR1, GDAP1, GEM, HAUS1, HAUS2, HAUS3, HAUS4, HAUS5, HAUS6, HAUS7, HAUS8, HELLS,
HEPACAM2, HGF, HMGA2, HORMAD1, HORMAD2, HSF1, HSPA2, INCENP, ING2, INTS13, ITGB3BP, JTB, KATNA1, KIF11, KIF15, KIF20B, KIF22, KIF2B, KIF2C, KLHL13, KLHL21, KLHL42, KLHL9, KMT5A, KNL1,
KNTC1, LATS1, LATS2, LFNG, LMLN, LPIN1, LRRCC1, LZTS2, MAD1L1, MAD2L2, MAEL, MAP2K1, MAPRE1, MAPRE2, MAPRE3, MARF1, MASTL, MCMBP, MEI1, MEIOB, MFF, MIEF1, MIS12, MIS18A, MIS18BP1,
MISP, MKI67, MLH3, MPLKIP, MTFP1, MTFR1, MTFR2, MUL1, NCAPG2, NDC80, NEDD1, NEDD9, NEK1, NEK2, NEK3, NEK4, NEK6, NEK9, NOLC1, NPTX1, NSL1, NSMCE2, NSUN2, NUDC, NUF2,
NUMA1, NUP37, NUP43, OFD1, OIP5, OPA1, PAFAH1B1, PBK, PBRM1, PEX11A, PEX11B, PEX11G, PEX19, PIM2, PIMREG, PKMYT1, PLD6, PLK1, PLK5, PPP1R12A, PPP2R2D, PPP5C, PRKAR1A, PRKN, PSMD13,
PTTG1, RAD21, RAD51, RAD51C, RAD54L, RAN, RBBP8, RCC1, RCC2, REC8, RECQL5, REEP3, REEP4, RGS14, RNF8, RPA1, RPS3, RPS6, RSPO1, RUVBL1, SACK1D, SEC16B, SEPTIN2, SEPTIN7, SETDB2,
SGO1, SIRT2, SKA1, SKA2, SKA3, SLC2A8, SMC1A, SMC1B, SMC3, SMC5, SNX18, SNX33, SNX9, SPC24, SPC25, SPDYA, SPO11, STAG1, STAG2, STRA13, SUGT1, SUV39H2, SYCP2, SYCP3, TADA3,
TAF1L, TDRD12, TDRD9, TDRKH, TENT4B, TERF1, TEX14, TEX15, TIMELESS, TIPIN, TNKS, TOP3A, TPR, TPX2, TRIOBP, TRIP13, TTC28, TTYH1, TUBB3, TXNL4A, TXNL4B, UBE2I, UBR2, USP16, USP37,
USP44, USP9X, VCPIP1, VRK1, WAPL, WASL, WEE1, WEE2, XRCC2, YEATS4, ZC3HC1, ZFP42, ZNF830, ZNRD2, ZW10, ZWILCH
